positive regulation of interleukin-10 production (GO:0032733)
Homo sapiens, miEAA, GO Annotations mature

microRNAs (1):
- hsa-miR-145-3p
